Gene list: response to X-ray (GO:0010165)
Species: Caenorhabditis elegans
Database: WormEnrichr library Coexpression Predicted GO Biological Process 2018
Set type: genes predicted for the term from their co-expression with genes already linked to it

Genes (161):
aap-1, acly-2, ani-1, apc-1, apc-17, apr-1, ari-1.4, aspm-1, athp-2, atl-1, bmk-1, ced-3, chl-1, cid-1, cku-70, coh-4, cpb-3, cpg-1, crml-1, cye-1, cyp-31A2, cyp-31A3, czw-1, dcr-1, dna-2,
dog-1, drh-3, drp-1, drsh-1, ect-2, egg-4, ego-1, elli-1, emb-5, eri-1, F25G6.9, F26F2.7, F52C6.3, fcd-2, gla-3, gld-3, glp-1, gon-4, gpa-16, hat-1, hcf-1, hcp-1, hcp-2, hcp-4, him-1,
him-17, him-6, hira-1, hrde-1, hsr-9, htp-3, icp-1, ifet-1, ima-2, imb-2, imb-3, immt-2, ints-1, ints-2, isw-1, K12D12.5, kca-1, klp-19, lem-4, lex-1, lin-13, lin-5, luc-7L3, mcm-10, mcm-4,
mel-28, mes-4, met-2, mex-1, mlh-1, mre-11, mrp-7, msh-2, msh-6, mtr-4, mus-101, mut-14, mut-7, nasp-2, nmy-2, nop-1, nos-1, npp-10, npp-14, npp-15, npp-21, npp-3, npp-6, npp-8, npp-9,
ntl-2.2, orc-1, par-4, parg-1, pash-1, pgap-1, phf-10, plk-1, pold-1, pole-1, polh-1, polq-1, prg-1, prp-8, psme-4, puf-8, rad-50, rcor-1, rde-4, rga-3, rict-1, rme-2, rnp-8, rnr-1, rod-1,
rpn-2, rrf-3, rtel-1, scc-1, scc-2, sep-1, sin-3, sinh-1, slx-1, smc-4, smgl-2, spd-1, spd-2, spd-5, spt-16, sqv-5, srgp-1, such-1, T16G12.6, tbc-2, tbcd-1, tbck-1, tim-1, top-2, tpp-2,
trr-1, uba-2, ubr-5, ulp-1, wee-1.3, wrn-1, xpf-1, Y57A10A.31, zwl-1, zyg-12, zyg-9
